Organism: Mus musculus
Source: miEAA, miRWalk GO mature

microRNAs (2):
mmu-miR-15a-5p, mmu-miR-425-5p

microRNA set: GO0018216 peptidyl arginine methylation
